response to protozoan
Homo sapiens, miEAA, miRPathDB GO Biological process mature

microRNAs (2):
hsa-miR-1199-3p, hsa-miR-1908-3p
